positive regulation of phospholipid biosynthetic process
Bos taurus, Gene Ontology annotations

Any process that activates or increases the frequency, rate or extent of the chemical reactions and pathways resulting in the formation of phospholipids.

Identifier: GO:0071073
Synonyms: positive regulation of phospholipid anabolism; positive regulation of phospholipid biosynthesis; positive regulation of phospholipid formation; positive regulation of phospholipid synthesis; up regulation of phospholipid biosynthetic process; up-regulation of phospholipid biosynthetic process
Parent terms: is a positive regulation of lipid biosynthetic process; is a regulation of phospholipid biosynthetic process; is a positive regulation of phospholipid metabolic process
Regulates: positively regulates phospholipid biosynthetic process
Child terms with annotated genes: positive regulation of phosphatidylinositol biosynthetic process (2); positive regulation of 1-phosphatidyl-1D-myo-inositol 4,5-bisphosphate biosynthetic process (2); positive regulation of phosphatidic acid biosynthetic process (1); positive regulation of phosphatidylcholine biosynthetic process (1)
Aspect: biological process
Evidence codes: IDA direct assay; IEA electronic annotation

Genes annotated directly (2):
- CHP1 (calcineurin like EF-hand protein 1): involved in, IEA
- GH1 (growth hormone 1): involved in, IDA (occurs in adipose tissue; happens during lactation) PMID:2731415

Further genes annotated to more specific terms (6):
- HTR2B (5-hydroxytryptamine receptor 2B)
- DGKH (diacylglycerol kinase eta)
- PLCH2 (phospholipase C eta 2)
- NR1H4 (nuclear receptor subfamily 1 group H member 4)
- ACSL3 (acyl-CoA synthetase long chain family member 3)
- HTR2A (5-hydroxytryptamine receptor 2A)
